Organism: Homo sapiens
Source: miEAA, NPInter mature

microRNAs (83):
hsa-miR-129-2-3p, hsa-miR-154-3p, hsa-miR-373-3p, hsa-miR-381-3p, hsa-miR-501-3p, hsa-miR-448, hsa-miR-520d-3p, hsa-miR-124-3p, hsa-miR-335-3p, hsa-miR-185-3p, hsa-miR-30a-3p, hsa-miR-143-3p, hsa-miR-889-3p, hsa-miR-362-3p, hsa-miR-2278, hsa-miR-30d-3p, hsa-miR-487a-3p, hsa-miR-7-2-3p, hsa-miR-105-3p, hsa-miR-3120-3p, hsa-miR-466, hsa-miR-616-3p, hsa-miR-485-3p, hsa-miR-607, hsa-miR-369-3p,
hsa-miR-582-3p, hsa-miR-4282, hsa-miR-3182, hsa-miR-451a, hsa-miR-1255b-5p, hsa-miR-29a-3p, hsa-miR-129-1-3p, hsa-miR-7-1-3p, hsa-miR-664a-3p, hsa-miR-1255a, hsa-miR-570-3p, hsa-miR-3145-3p, hsa-miR-323a-3p, hsa-miR-203a-3p, hsa-miR-10b-3p, hsa-miR-2054, hsa-miR-147b-3p, hsa-miR-3134, hsa-miR-524-3p, hsa-miR-221-3p, hsa-miR-574-3p, hsa-miR-340-3p, hsa-miR-30e-3p, hsa-miR-205-3p, hsa-miR-1283,
hsa-miR-3074-3p, hsa-miR-940, hsa-miR-4306, hsa-miR-323b-3p, hsa-miR-186-3p, hsa-miR-204-5p, hsa-miR-513a-3p, hsa-miR-548d-3p, hsa-miR-592, hsa-miR-2053, hsa-miR-219a-2-3p, hsa-miR-885-3p, hsa-miR-660-5p, hsa-miR-183-3p, hsa-miR-3163, hsa-miR-29b-2-5p, hsa-miR-599, hsa-miR-138-2-3p, hsa-miR-210-3p, hsa-miR-548c-3p, hsa-miR-3065-3p, hsa-miR-875-3p, hsa-miR-656-3p, hsa-miR-222-3p, hsa-miR-29c-3p,
hsa-miR-122-3p, hsa-miR-211-5p, hsa-miR-3144-3p, hsa-miR-634, hsa-miR-624-3p, hsa-miR-300, hsa-miR-655-3p, hsa-miR-500a-3p

microRNA set: HIATL1
